cellular response to human chorionic gonadotropin stimulus
Macaca mulatta, Gene Ontology annotations

Any process that results in a change in state or activity of a cell (in terms of movement, secretion, enzyme production, gene expression, etc.) as a result of a human chorionic gonadotropin stimulus.

Identifier: GO:0044751
Synonyms: cellular response to human chorionic gonadotrophin stimulus
Parent terms: is a response to human chorionic gonadotropin; is a cellular response to gonadotropin stimulus
Aspect: biological process
Evidence codes: IEA electronic annotation

Genes annotated directly (2):
- EDNRA (endothelin receptor type A): involved in, IEA
- EDN1 (endothelin 1): involved in, IEA
